SMARCD2 (SWI/SNF related BAF chromatin remodeling complex subunit D2)
Homo sapiens, RegNetwork

Targets (1):
- XRN1 (5'-3' exoribonuclease 1)
